GO term: lysophosphatidic acid binding
Species: Sus scrofa
Database: Gene Ontology annotations
Description: Binding to lysophosphatidic acid (LPA), a phospholipid derivative that acts as a potent mitogen due to its activation of high-affinity G protein-coupled receptors.
Identifier: GO:0035727
Synonyms: LPA binding
Parent terms: is a phospholipid binding; is a anion binding; is a carbohydrate derivative binding
Aspect: molecular function
Evidence codes: IEA electronic annotation; ISS sequence or structural similarity

Genes annotated directly (1):
- VIL1 (villin 1): enables, IEA; ISS

Genes annotated directly: enables, IEA (5):
CLN6, LPAR4, PNPLA3, PPT1, TPP1
